cardiac atrium morphogenesis
Sus scrofa, Gene Ontology annotations

The process in which the cardiac atrium is generated and organized. A cardiac atrium receives blood from a vein and pumps it to a cardiac ventricle.

Identifier: GO:0003209
Parent terms: is a cardiac chamber morphogenesis; part of cardiac atrium development
Child terms with annotated genes: cardiac atrium formation (2); cardiac right atrium morphogenesis (2); atrial cardiac muscle tissue morphogenesis (3); atrial septum morphogenesis (7)
Aspect: biological process
Evidence codes: IEA electronic annotation

Genes annotated directly (3):
- ENG (endoglin): involved in, IEA
- DLL4 (delta like canonical Notch ligand 4): involved in, IEA
- NOTCH1 (notch receptor 1): involved in, IEA

Further genes annotated to more specific terms (12):
BMP10 BMP2 GATA4 HEY2 ISL1 MESP1 NKX2-5 PROX1 SHOX2 SOX4 TBX20 ZFPM1
